Organism: Rattus norvegicus
Source: Alliance of Genome Resources disease annotations
Evidence codes: IEA electronic annotation

Associated genes (7):
- Cask (calcium/calmodulin dependent serine protein kinase): implicated via orthology, IEA based on CASK (Hsa)
- Csnk1a1 (casein kinase 1, alpha 1): implicated via orthology, IEA based on HRR25 (Sce)
- Csnk1d (casein kinase 1, delta): implicated via orthology, IEA based on HRR25 (Sce)
- Csnk1e (casein kinase 1, epsilon): implicated via orthology, IEA based on HRR25 (Sce)
- Rpl10 (ribosomal protein L10): implicated via orthology, IEA based on RPL10 (Sce)
- Rpl10-ps14 (ribosomal protein L10, pseudogene 14): implicated via orthology, IEA based on RPL10 (Sce)
- Rpl10l (ribosomal protein L10 like): implicated via orthology, IEA based on RPL10 (Sce)

Disease: syndromic X-linked intellectual disability Najm type
A syndromic X-linked intellectual disability characterized by severe intellectual disability, microcephaly with pontine and cerebellar hypoplasia that has material basis in heterozygous mutation or deletion in the CASK gene on chromosome Xp11.
Identifier: DOID:0060807
Synonyms: intellectual developmental disorder and microcephaly with pontine and cerebellar hypoplasia; Mental Retardation and Microcephaly with Pontine and Cerebellar Hypoplasia; MICPCH; MICPCH syndrome; MRXSNA; syndromic X-linked mental retardation, Najm type
Parent terms: is a syndromic X-linked intellectual disability; is a microcephaly
